Organism: Candidozyma auris
Source: Gene Ontology annotations
Aspect: biological process
Evidence codes: IEA electronic annotation

Genes annotated directly (1):
- B9J08_000435: acts upstream of or within, IEA

GO term: glycolipid translocation
The translocation, or flipping, of glycolipid molecules from one monolayer of a membrane bilayer to the opposite monolayer.
Identifier: GO:0034203
Parent terms: is a lipid translocation; is a glycolipid transport
